Organism: Drosophila melanogaster
Source: FlyBase phenotype annotations (phenotypic class, or the anatomical structure affected) (part 1 of 2)
Further genes annotated only to more specific terms: 754

Genes whose perturbation gives this phenotype (355):
- Khc: Khc<27> (germline clone) PMID:11000113
- uif: uif<2B7> (embryonic stage 14) PMID:19818339
- DCP1: DCP1<b53> (anterior, maternal effect) PMID:16678775
- Arp53D: Arp53D<KO> (parental effect) PMID:34282725
- Gcna: Gcna<KO> (maternal effect) PMID:31839537
- l(1)1PP18: l(1)1PP18<1> (dorsal closure stage, germline clone) PMID:2499512
- slpr (slipper): slpr<3P5> (dorsal closure stage, rescuable maternal effect) PMID:11825878; slpr<921> (dorsal closure stage, rescuable maternal effect) PMID:11825878; slpr<3P5> (dorsal closure stage) PMID:11825878; 2 more
- nuf: nuf<1> (embryonic cycle 11, maternal effect) PMID:8269851; nuf<1> (embryonic cycle 14, maternal effect) PMID:8269851; nuf<1> (embryonic cycle 13, maternal effect) PMID:8269851; 1 more
- wbl (windbeutel): wbl<RP> (maternal effect, somatic clone) PMID:19641015; wbl<E4> PMID:9420336; wbl<T6> PMID:9420336; 3 more
- crb: crb<S025819> (dorsal closure stage) PMID:11973353; crb<S025807b> (dorsal closure stage) PMID:11973353; crb<S010409> (dorsal closure stage) PMID:11973353; 3 more
- Apc2: Apc2<ΔS> (embryonic stage 4, germline clone) PMID:11584277; Apc2<d40> (embryonic stage 4, germline clone) PMID:11584277
- gammaTub37C: γTub37C<12> PMID:9973601; γTub37C<1> PMID:9973601
- mei-41: mei-41<D3> (embryonic cycle 13) PMID:10655588; mei-41<D3> (blastoderm stage, maternal effect) PMID:10209095
- RhoGEF2: RhoGEF2<4.1> (extended germ band stage, germline clone) PMID:9428514; RhoGEF2<1.1> (extended germ band stage, germline clone) PMID:9428514; RhoGEF2<1.1> (embryonic stage 5, germline clone) PMID:9428514; 3 more
- cbt: cbt<EP2237E1> (dorsal closure stage) PMID:16198331
- luc: luc<QA> (embryonic stage 5, maternal effect) PMID:2492966; luc<RN> (embryonic stage 5, maternal effect) PMID:2492966; luc<QG> (embryonic stage 5, maternal effect) PMID:2492966
- sfl (sulfateless): sfl<unspecified> PMID:10421372
- Dark (Death-associated APAF1-related killer): Dark<82> PMID:16540507; Dark<k11502> (dorsal closure stage) PMID:10619022
- Gbeta13F: Gβ13F<f261> (gastrula stage, germline clone) PMID:16228012
- mat(2)cell-K: mat(2)cell-K<1> (embryonic stage 5, maternal effect) PMID:2492966
- rhea: rhea<17> (embryonic stage 12) PMID:25393120; rhea<17> (dorsal closure stage) PMID:25393120; rhea<ABS3> (dorsal) PMID:38662776; 1 more
- dl (dorsal): dl<unspecified> (ventral); dl<unspecified> PMID:10660298; dl<5> PMID:11060240; 2 more
- mat(3)1: mat(3)1<1> (embryonic cycle 14, maternal effect) PMID:3123317; mat(3)1<1> (blastoderm stage, non-rescuable maternal effect) PMID:805069; mat(3)1<1> (embryonic stage 4, non-rescuable maternal effect) PMID:805069
- brat: brat<2L-192-9> (germline clone, maternal effect, posterior); brat<2L-257-19> (germline clone, maternal effect, posterior); brat<2L-150-11> (germline clone, maternal effect, posterior)
- mod(mdg4): mod(mdg4)<unspecified> PMID:11024164
- Arl1: Arl1<1> (embryonic stage 4) PMID:16882688
- stau: stau<2R-302-27> (germline clone, maternal effect, posterior); stau<2R-3-30> (germline clone, maternal effect, posterior); stau<2R-98-28> (germline clone, maternal effect, posterior); 2 more
- wapl: wapl<3> (germline clone, maternal effect, pre-blastoderm stage) PMID:10747063; wapl<113> (germline clone, maternal effect, pre-blastoderm stage) PMID:10747063; wapl<2> (germline clone, maternal effect, pre-blastoderm stage) PMID:10747063; 1 more
- vri: vri<k03801> (extended germ band stage, maternal effect) PMID:9258679; vri<k11805> (extended germ band stage, maternal effect) PMID:9258679; vri<k09713> (extended germ band stage, maternal effect) PMID:9258679; 2 more
- opa: opa<8> PMID:32347792; opa<αTub67C.Tag:MYC> PMID:32347792
- wb (wing blister): wb<4Y18> (germline clone) PMID:12629042; wb<k05612> (gastrula stage) PMID:10189378; wb<HG10> (gastrula stage) PMID:10189378
- Pten: Pten<dj189> (blastoderm stage, germline clone, maternal effect) PMID:15743877; Pten<dj189> (cleavage stage, germline clone, maternal effect) PMID:15743877; Pten<dj189> (gastrula stage, germline clone, maternal effect) PMID:15743877
- gl(1)82-33: gl(1)82-33<X-82-33> (germline clone, maternal effect, posterior); gl(1)82-33<X-82-33> (germline clone, maternal effect, posterior) PMID:15166158
- Cdk4: Cdk4<3> PMID:11967154
- fog (folded gastrulation): fog<hs.PM> (lateral) PMID:9435280
- Acf: Acf<1> PMID:14752009
- Upf1: Upf1<GL01485> PMID:25452588
- Src42A: Src42A<18-2> (dorsal closure stage) PMID:10075855; Src42A<1.15> (dorsal closure stage) PMID:10075855; Src42A<Su(Raf)1-1> (dorsal closure stage) PMID:10075855; 7 more
- kkv: kkv<unspecified>
- tsl: tsl<Δ> PMID:23959885; tsl<unspecified> (posterior); tsl<unspecified> (anterior)
- l(1)9PP12: l(1)9PP12<1> (germline clone) PMID:2499512
- hzg: hzg<P69> (embryonic stage 14, parental effect) PMID:31491385; hzg<C91> (embryonic stage 14, parental effect) PMID:31491385; hzg<P69> (dorsal closure stage, parental effect) PMID:31491385; 1 more
- bie: bie<2> (embryonic stage 5) PMID:2492966
- scw: scw<unspecified> (posterior); scw<unspecified> (dorsal)
- 14-3-3zeta: 14-3-3ζ<hbNRE.Polr2I> (germline clone, posterior) PMID:9374412; 14-3-3ζ<P1188> (embryonic stage 4, germline clone) PMID:9374412
- abd-A: abd-A<M3> PMID:2575516; abd-A<MX1> (dorsal closure stage) PMID:12397110
- tsg: tsg<unspecified>
- Npc1b: Npc1b<LB2> (dorsal closure stage) PMID:2499511; Npc1b<AF2-19> (dorsal closure stage) PMID:2499511; Npc1b<DA507> (dorsal closure stage) PMID:2499511; 3 more
- sad: sad<10D> (embryonic stage 14) PMID:20093179; sad<unspecified> (posterior); sad<1> (posterior); 2 more
- osk::Dvir\osk: osk::Dvir\osk<vob.bcd.UTR> (maternal effect) PMID:7925007
- osk: osk<S244A.S248A> PMID:23948254; osk<3R-96-6> (germline clone, maternal effect, posterior); osk<3R-43-19> (germline clone, maternal effect, posterior); 5 more
- jar: jar<R39> (dorsal closure stage) PMID:15454264
- pyr: pyr<18> PMID:21613323
- hid: hid<05014> (dorsal closure stage) PMID:10924470; hid<hs.PG> PMID:10655220; hid<unspecified> (dorsal closure stage) PMID:10619022
- pnr: pnr<unspecified> (dorsal)
- RecQ5: RecQ5<D1> (maternal effect) PMID:21570978; RecQ5<D1> (maternal effect) PMID:19013260; RecQ5<D2> (maternal effect) PMID:19013260
- lfb: lfb<unspecified> (dorsal closure stage)
- hh: hh<AC> PMID:10619433
- fs(2)mel2: fs(2)mel2<3> (maternal effect)
- mle: nap<X-165-25> (germline clone, maternal effect, posterior)
- l(3)95EFd: l(3)95EFd<1214>
- mask: mask<2328>
- Fs(2)Tar: Fs(2)Tar<1> PMID:2503422
- jumu: jumu<06439> PMID:10910130; jumu<X3> PMID:10910130
- Ser: Ser<rev5-5> (dorsal closure stage) PMID:2125287
- grp: grp<06034> (embryonic cycle 12, maternal effect) PMID:8269851; grp<06034> (embryonic cycle 13, maternal effect) PMID:8269851; grp<06034> (embryonic cycle 11, maternal effect) PMID:8269851; 6 more
- fs(1)Ya: fs(1)Ya<14-77> PMID:11944949; fs(1)Ya<5> PMID:8601487; fs(1)Ya<14-77> (maternal effect) PMID:8601487
- tld: tld<unspecified> (dorsal)
- mnd: mnd<35> PMID:10727855
- thr (three rows): thr<RD.Tag:MYC> (embryonic stage 4, maternal effect) PMID:12231632; thr<ΔVQ.Tag:MYC> (embryonic stage 4, maternal effect) PMID:12231632; thr<RD.Tag:MYC> (embryonic stage 5, maternal effect) PMID:12231632; 1 more
- TER94: TER94<43-8> (germline clone) PMID:10656772; TER94<22-26> (germline clone) PMID:10656772; TER94<14-23> (germline clone) PMID:10656772; 1 more
- 14-3-3epsilon: 14-3-3ε<PL00784> (germline clone, maternal effect) PMID:12802016
- csw: csw<lf> (extended germ band stage, germline clone, maternal effect) PMID:11014820; csw<1> (germline clone, maternal effect) PMID:2499512; csw<1> (germline clone, maternal effect) PMID:8948575
- mam: mam<ΔC> (germline clone, maternal effect) PMID:22046261
- dhd: dhd<J5> (maternal effect) PMID:34982772; dhd<J5> (maternal effect) PMID:7516301; dhd<J5> (blastoderm stage, maternal effect) PMID:7516301; 4 more
- mama: mama<1> (maternal effect, pre-blastoderm stage)
- 2L-393-17 (2L-393-17): 2L-393-17<2L-393-17> (dorsal closure stage, germline clone, maternal effect)
- pip: pip<2> (maternal effect, somatic clone) PMID:19641015; pip<unspecified> (ventral)
- spir: spir<2L-210-2> (germline clone, maternal effect, posterior); spir<2L-133-31> (germline clone, maternal effect, posterior); spir<2L-75-28> (germline clone, maternal effect, posterior); 8 more
- oaf: oaf<T3> (dorsal closure stage) PMID:8001779
- EcR (Ecdysone receptor): EcR<M554fs> (embryonic stage 14) PMID:20093179; EcR<GAL4::LBD.hs> (dorsal closure stage) PMID:12958367; EcR<M554fs> (dorsal closure stage) PMID:20093179
- slf: slf<unspecified> (posterior); slf<unspecified> (anterior)
- Scm (Sex comb on midleg): Scm<unspecified>
- Meltrin: Meltrin<MB01428>
- dlg1: dlg1<1> (germline clone) PMID:2499512
- Rac1: Rac1<N17.hs> (dorsal closure stage) PMID:9885281
- bwk: bwk<151> PMID:7555728
- wg: wg<Gla-PRev> PMID:9986731; wg<l-12> (heat sensitive) PMID:10421371; wg<l-12> PMID:1879348; 3 more
- Sas-6: Sas-6<Ubi.P.GFP> PMID:24297749
- shn: shn<04738> (dorsal) PMID:11290303; shn<1> (dorsal closure stage) PMID:12117808; shn<k00401> (dorsal closure stage) PMID:12117808
- Fs(2)Tek: Fs(2)Tek<1> PMID:2503422
- DAAM: DAAM<Ex68> PMID:19052223
- dib: dib<unspecified> (dorsal closure stage) PMID:12676319
- ndl: ndl<12> (blastoderm stage, maternal effect) PMID:8844153; ndl<15> (blastoderm stage, maternal effect) PMID:8844153; ndl<16> (blastoderm stage, maternal effect) PMID:8844153; 10 more
- Sec5: Sec5<ts1> (embryonic stage 5, germline clone, non-rescuable maternal effect) PMID:20630948
- Hyls1: Hyls1<56> (paternal effect) PMID:32509774
- piwi (P-element induced wimpy testis): piwi<06843> (germline clone) PMID:9851978; piwi<2> (germline clone) PMID:9851978; piwi<1> (germline clone, non-rescuable maternal effect) PMID:9851978; 3 more
- hry: hry<26> PMID:9524128; hry<i22> PMID:28305477; hry<L43a> PMID:28305477; 1 more
- btd: btd<hs.PS> PMID:10830964
- fs(3)G1: fs(3)G1<1> (embryonic stage 4)
- dunk: dunk<KG09309> (blastoderm stage) PMID:27226317
- zld: zld<CRY2> (conditional) PMID:30797686; zld<unspecified> (blastoderm stage) PMID:16525017
- lic: lic<H6> (dorsal closure stage, germline clone) PMID:10364162; lic<G24> (dorsal closure stage, germline clone) PMID:10364162
- FER: FER<gof> (dorsal closure stage) PMID:16831834
- fs(1)A457: fs(1)A457<M1> (gastrula stage)
- smg: smg<1> (embryonic cycle 11, maternal effect) PMID:10488336; smg<1> (embryonic stage 4, maternal effect) PMID:10488336
- Pak: Pak<20> (dorsal closure stage, germline clone) PMID:15581872
- apt: apt<MT287> (dorsal closure stage) PMID:11438940; apt<tdf-PΔ3> (dorsal closure stage) PMID:9384592; apt<tdf-PΔ3> (dorsal closure stage, germline clone) PMID:9384592
- sced: sced<1> (embryonic cycle 13) PMID:10209095; sced<1> (embryonic cycle 11, maternal effect) PMID:8269851; sced<1> (embryonic cycle 11) PMID:10209095; 5 more
- BicC: BicC<unspecified>
- nompA: nompA<JF02919> PMID:25452588
- ea: ea<161.13> (dorsal closure stage) PMID:11514451; ea<unspecified> (ventral); ea<4> (ventral) PMID:16399077; 2 more
- fliI: fliI<14> (blastoderm stage) PMID:1299365; fliI<14> (germline clone) PMID:8834811; fliI<14> (maternal effect) PMID:2499511; 1 more
- PDZ-GEF: PDZ-GEF<k13720> PMID:17846121
- polo: polo<1> PMID:8890161
- cmet: cmet<Δ> (germline clone, maternal effect) PMID:10893249
- S: S<S4550> PMID:29869981
- fs(2)mel1: fs(2)mel1<1> (maternal effect)
- mat(2)cell-J: mat(2)cell-J<1> (embryonic stage 5, maternal effect) PMID:2492966
- rasp (rasp): rasp<S050006a> PMID:11486055
- Rho1: Rho1<rev220> (dorsal closure stage) PMID:16207756; Rho1<72R> (dorsal closure stage) PMID:10323867; Rho1<72O> (dorsal closure stage) PMID:12070092; 4 more
- dally: dally<ΔP-188> (germline clone) PMID:10421372; dally<06464> (germline clone) PMID:10421372; dally<ΔP-527> PMID:10421371; 1 more
- bic: bic<vr22P3> (anterior) PMID:10631177
- stoc: stoc<3R-37-12> (dorsal closure stage, germline clone, non-rescuable maternal effect) PMID:15166158; stoc<3R-37-12> (dorsal closure stage, germline clone, maternal effect); stoc<3R-37-12> (dorsal closure stage, non-rescuable maternal effect) PMID:15166158
- dop (drop out): dop<1> (embryonic stage 5, maternal effect); dop<1> (embryonic stage 4, maternal effect)
- didum: didum<154> (germline clone, maternal effect, posterior); didum<234> (germline clone, maternal effect, posterior); didum<89> (germline clone, maternal effect, posterior); 2 more
- lilli: lilli<XS575> (germline clone) PMID:11171404; lilli<XS575> (extended germ band stage, germline clone) PMID:11171404; lilli<XS575> (blastoderm stage, germline clone, maternal effect) PMID:25679530
- vls: vls<2L-296-38> (germline clone, maternal effect, posterior); vls<4> (embryonic stage 5, maternal effect) PMID:2492966; vls<1> (embryonic stage 5, maternal effect) PMID:2492966; 2 more
- crib: crib<PA> (embryonic stage 5, maternal effect) PMID:2492966; crib<HD> (embryonic stage 5, maternal effect) PMID:2492966; crib<RS> (embryonic stage 5, maternal effect) PMID:2492966
- mat(2)cell-E (maternal effect cellularisation defect E): mat(2)cell-E<1> (embryonic stage 5, maternal effect) PMID:2492966
- Fs(3)Jut: Fs(3)Jut<1> (cleavage stage, maternal effect) PMID:2499514
- ebi: ebi<E90> PMID:10215623; ebi<E4> PMID:10215623; ebi<P7> PMID:10215623
- Shc: Shc<BG> (extended germ band stage, germline clone, maternal effect) PMID:10882065; Shc<111-40> (extended germ band stage, germline clone, maternal effect) PMID:10882065; Shc<111-40> (germline clone, maternal effect)
- tud: tud<2R-415-19> (germline clone, maternal effect, posterior); tud<2R-26-9> (germline clone, maternal effect, posterior); tud<2R-78-11> (germline clone, maternal effect, posterior)
- fkh: fkh<unspecified> (posterior)
- srw: srw<1> (dorsal)
- BicF: BicF<1>
- pbl: pbl<unspecified>
- Nmt (N-myristoyl transferase): Nmt<j1C7> (dorsal closure stage) PMID:11139338
- par: par<X1122> (blastoderm stage, maternal effect, heat sensitive) PMID:6809528
- Ras85D: Ras85D<3R-32-36> (germline clone, maternal effect); Ras85D<ΔC40B> (gastrula stage) PMID:14602078; Ras85D<N17.hs.2sev> PMID:9814703
- blot: blot<01658> (blastoderm stage, germline clone) PMID:10433833; blot<M55> (blastoderm stage, germline clone) PMID:10433833
- aub (aubergine): aub<HM23> (maternal effect, posterior) PMID:8625849; aub<N11> (maternal effect, posterior) PMID:8625849; aub<QC42> (maternal effect, posterior) PMID:8625849; 4 more
- Scr: Scr<hs.PG> (dorsal closure stage) PMID:10856239
- rib: rib<unspecified> (dorsal); rib<1> (dorsal closure stage) PMID:10502112
- scb: scb<5J38> (germline clone) PMID:12629042; scb<2> (germline clone) PMID:12629042; scb<Vol-3> (embryonic stage 14) PMID:17034783; 2 more
- mr: mr<2> PMID:9342047; mr<1> PMID:9342047
- kuk: kuk<hs.PB> (embryonic stage 9) PMID:18494863; kuk<CS.hs> (embryonic stage 9) PMID:18494863
- bsk: bsk<flp147E> (dorsal closure stage) PMID:19563762; bsk<1> (dorsal closure stage) PMID:8946916; bsk<1> (dorsal closure stage) PMID:10323867; 1 more
- SAK: SAK<c06612> PMID:18196975
- neb: neb<k03903> (maternal effect) PMID:9230081; neb<k03903> (embryonic stage 4, maternal effect) PMID:9230081
- sqh: sqh<Gp6> (germline clone); sqh<1> PMID:20833361
- sie: sie<3> (embryonic stage 5, maternal effect) PMID:2492966; sie<2> (embryonic stage 5, maternal effect) PMID:2492966; sie<1> (embryonic stage 5, maternal effect) PMID:2492966
- Cdk7: Cdk7<nanos-D137R.bcd3'UTR> PMID:10747025
- fs(1)K10: fs(1)K10<13> PMID:8518190; fs(1)K10<1> PMID:8518190; fs(1)K10<unspecified> PMID:7748793; 1 more
- p120ctn: p120ctn<308> (dorsal closure stage) PMID:16207756
- gus: gus<f07073> (maternal effect) PMID:20123973; gus<e00456> (maternal effect) PMID:20123973
- Hsp60A: Hsp60A<F409> (blastoderm stage) PMID:10456322
- twi: twi<unspecified> (ventral)
- Delta: Delta<X8> PMID:17246393; Delta<FE44> PMID:17246393; Delta<FE17> PMID:17246393; 27 more
- pll: pll<unspecified> (ventral)
- Cbl: Cbl<F165> (maternal effect, somatic clone) PMID:11051547
- sli (slit): sli<B1-32> (dorsal closure stage) PMID:11472832
- Shark: Shark<1> (dorsal closure stage) PMID:10716948; Shark<1> (dorsal closure stage, germline clone) PMID:10716948
- Fs(2)Kom: Fs(2)Kom<1> PMID:2503422
- Tsc1: Tsc1<455>
- usp: usp<Δ148> (embryonic stage 14, maternal effect) PMID:20093179; usp<Δ148> (dorsal closure stage, maternal effect) PMID:20093179; usp<3> (germline clone, posterior) PMID:2499512
- ena: ena<23> (dorsal closure stage) PMID:21508316
- phtm: phtm<E7>; phtm<E7> (embryonic stage 14) PMID:15350618; phtm<E7> (embryonic stage 14) PMID:15197185; 3 more
- peb: peb<EH704a> (dorsal closure stage, somatic clone) PMID:10491260; peb<EH704a> (dorsal closure stage) PMID:10491260; peb<EH704a> (anterior, extended germ band stage) PMID:11509232; 8 more
- BicD: BicD<1> PMID:21782810; BicD<unspecified> (anterior) PMID:10488336

Phenotype: embryo
An organism that is undergoing embryogenesis (Campos-Ortega and Hartenstein, 1997). Embryogenesis begins with a fertilized egg, and finishes with hatching at the end of embryonic stage 17 (Campos-Ortega and Hartenstein, 1997).
Identifier: FBbt:00000052
Parent terms: is a organism
Child terms with annotated genes: cleavage stage embryo (15); ventral midline of embryo (21); cephalic furrow (23); embryonic tagma (473); parasegment (10); embryonic segment (201); developing embryonic structure (747); fertilized egg (6); pre-blastoderm embryo (13); blastoderm embryo (20); gastrula embryo (101); extended germ band embryo (296); dorsal closure embryo (268); late embryo (105); presumptive embryonic salivary gland (57)
